# mitotic cytokinesis

Organism: Homo sapiens
Source: Harmonizome dataset GO Biological Process Annotations 2023
Set type: biological process
Association: gene-biological process associations from curated gene annotations
Measurement: association by literature curation

A cell cycle process that results in the division of the cytoplasm of a cell after mitosis, resulting in the separation of the original cell into two daughter cells. (Gene Ontology, GO_0000281)

Genes (60):
CHMP4A, EXOC6, ANK3, STMN1, RHOB, MYH10, SPTBN1, PDCD6IP, APC, CDCA8, EXOC4, CUL7, BIRC5, ESPL1, CEP55, UNC119, JTB, STAMBP, SNX18, RACGAP1, EXOC2, KIF20A, EXOC3, ROCK1, CENPA,
AURKB, SNX33, KIF4B, SNX9, ROCK2, EXOC5, BBS4, ARL3, NUSAP1, ANLN, KLHDC8B, MITD1, CKAP2, TTC19, PLK1, RAB35, RASA1, CIT, CNTROB, SPAST, RHOC, SON, KIF4A, INCENP, USP8,
RTKN, EXOC7, TRIM36, KIF23, EXOC8, ECT2, SEPTIN6, CFL1, EFHC1, EXOC6B

Link: http://amigo.geneontology.org/amigo/term/GO_0000281
